Organism: Homo sapiens
Source: MSigDB 2026.2.Hs, GO biological process

Members (102):
RGS1 OPN5 ADORA3 AKAP5 LPAR1 NPY2R GNAI2 DRD2 PRMT5 INSL3 GRM6 GRM4 GPR37 P2RY1 RXFP2 SMO APLNR MTNR1A GPR176 MIR30E GPR146 AKAP12 HTR1F HTR4 OPN3
HTR1E CHRM2 ADRA2B OPRL1 C5AR1 HTR1D MARCO MRGPRX1 GRM1 OPN4 GRIK3 FLNA HRH4 MRGPRX2 CXCR4 GRM2 CHRM4 GRM8 HTR5A CHRM3 HCAR1 ADCY6 PALM GRM7 MRGPRD
NPY1R CHRM5 ADGRG6 GPR37L1 TAAR1 PSAP ADCY10 GPR171 MIR133A1 PTGER4 GNAI3 PDE2A ADRA2C GNAO1 HRH3 ADRB3 CASR NPY ADORA1 RGS2 OXTR C3AR1 FFAR3 S1PR1 CORT
ITGB3 PRKACA OPRM1 APP HTR1B PSAPL1 MCHR1 GABBR2 HTR1A ADRB2 GNAI1 GABBR1 GRM3 P2RY12 DRD4 NMUR1 ADGRG3 CHRM1 GPR35 NMUR2 OPRK1 DRD3 ADRA2A GRM5 FPR2
HCAR3 OXER1

Gene set: GOBP_ADENYLATE_CYCLASE_INHIBITING_G_PROTEIN_COUPLED_RECEPTOR_SIGNALING_PATHWAY
adenylate cyclase-inhibiting G protein-coupled receptor signaling pathway
Exact source: GO:0007193
